GOBP_QUINOLINATE_METABOLIC_PROCESS
Mus musculus, MSigDB 2026.2.Mm, GO biological process

quinolinate metabolic process

Exact source: GO:0046874

Members (7):
Qprt Ido1 Kmo Kynu Acmsd Haao Htt
